Organism: Homo sapiens
Source: Enrichr library Rare Diseases AutoRIF ARCHS4 Predictions
Set type: genes associated with a disease
Resource: https://amp.pharm.mssm.edu/geneshot/

Genes (200):
RGL1 IER3 LACTB HCK IL1B ARHGEF2 CXCL3 NAPA LRP10 PLEKHO2 MMP19 PSAP LRP1 ARHGEF11 PXDC1 FOLR2 PILRA TYMP CYP27A1 NIPAL4 MVP MAP2K3 CSF1R STK40 ARHGAP31
XXBAC-BPG116M5.17 C1S C3AR1 FLVCR2 MAT1A ENG PIK3R5 TOLLIP AMPD3 TPCN1 ACP2 ADORA2A LGALS9 RNF19B TMEM127 LAMP1 SQOR PLD3 TNFRSF1A MGLL RIPK1 IL1RN OGFR CCR5 CD68
MMP14 IL13RA1 EMILIN2 CD163 MGAT1 TLR2 MMP9 PNPLA6 HMOX1 CAPZB C1QA CD81 NAGLU SEMA6B LILRB4 NPC2 SBNO2 MAN2B1 IFI30 TYROBP ARSA MAPKAPK2 RELB ARAP1 TRIP10
CAPG NACC2 ACP5 HEXB GRAMD1A CREG1 GPX1 NPL ACSL1 PIP5K1C TCIRG1 METRNL TLN1 UNC93B1 TOM1 TNS3 SDS PLEKHO1 CTSZ CLCN7 SIGLEC1 SIRPA ARHGEF10L LILRB2 ELL
EFHD2 C1R TSPAN4 SPI1 SIGLEC9 NFKB2 MYO9B WBP2 CTSB LGMN SPHK1 OSCAR AP5B1 PLEKHM2 H6PD TPP1 ZC3H12A LILRB5 IFNGR2 PLAUR GAA SLC43A2 CEBPD CD14 IL27
SPSB1 C5AR1 FURIN SLAMF7 STX11 RNH1 CTSA RHOG PIM3 SLCO2B1 FCGRT CEBPB GRINA PFKFB3 DENND5A GNAI2 FAM20C GRN FTH1 ICAM1 NINJ1 SLC2A6 RAB35 GAS7 DHX58
KIAA0930 DRAM1 ZYX RNASE1 STAB1 SLC15A3 TNFAIP2 IRAK2 RAB5C NUCB1 RASSF4 PPP1R12C CCRL2 MSC C1QC TIMP2 SDF4 CTSD FTL ARL8A TFE3 SLC66A2 MOB3C TNIP1 CST3
NFKBIE TRPM2 SRC PPARD ABCD1 CHMP4B EHD1 SOD2 TMBIM1 C2 CXCL16 GPR84 TBC1D2B NR1H3 ABR SOCS3 BCL3 PLXND1 TNFRSF1B CTSL FOSL2 VASP RAB7B VSIG4 TICAM1

Set: Mononeuritis multiplex
